Gm11981
Mus musculus, miEAA, NPInter mature

microRNAs (8):
- mmu-miR-367-3p
- mmu-miR-25-3p
- mmu-miR-92a-3p
- mmu-miR-92b-3p
- mmu-miR-325-3p
- mmu-miR-363-3p
- mmu-miR-32-5p
- mmu-miR-137-3p
